GO term: C-fiber
Species: Homo sapiens
Database: Gene Ontology annotations
Description: The axon of a dorsal root ganglion cell that are responsive to pain and temperature. C-fibers are small in diameter (0.2-1.5 um) and unmyelinated.
Identifier: GO:0044299
Synonyms: C-fibre
Parent terms: is a axon
Aspect: cellular component
Evidence codes: IEA electronic annotation

Genes annotated directly (3):
- IL10RA (interleukin 10 receptor subunit alpha): located in, IEA
- SCN10A (sodium voltage-gated channel alpha subunit 10): located in, IEA
- SCN11A (sodium voltage-gated channel alpha subunit 11): located in, IEA
